# hsa-miR-548e-5p

Organism: Homo sapiens
Source: DIANA-TarBase v9

Targets supported by PAR-CLIP (22):
- C5orf46 (chromosome 5 open reading frame 46)
- CCND2 (cyclin D2)
- CD226 (CD226 molecule)
- CHD9 (chromodomain helicase DNA binding protein 9)
- DYRK1A (dual specificity tyrosine phosphorylation regulated kinase 1A)
- E2F4 (E2F transcription factor 4)
- ELL (elongation factor for RNA polymerase II)
- FKBP11 (FKBP prolyl isomerase 11)
- MIDEAS (mitotic deacetylase associated SANT domain protein)
- PAN3 (poly(A) specific ribonuclease subunit PAN3)
- POGLUT3 (protein O-glucosyltransferase 3)
- PPTC7 (protein phosphatase targeting COQ7)
- RC3H2 (ring finger and CCCH-type domains 2)
- SLC7A11 (solute carrier family 7 member 11)
- SPPL3 (signal peptide peptidase like 3)
- SQSTM1 (sequestosome 1)
- SYPL1 (synaptophysin like 1)
- TMTC2 (transmembrane O-mannosyltransferase targeting cadherins 2)
- VCL (vinculin)
- WASL (WASP like actin nucleation promoting factor)
- ZBTB18 (zinc finger and BTB domain containing 18)
- ZNF429 (zinc finger protein 429)
